Relations of Homo sapiens PTMS in MSigDB transcription factor motif sets, through Pathway Commons

PTMS has its expression controlled by CRX; EBF2; EGR1; EGR2; EGR3; EGR4; FOXF2; FOXO1; GATA1; GATA4; HAND1; HMGA1; HNF4A; IRF7; JUN; LEF1; MAZ; MYB; NR1H3; NR3C1; OR5I1; PAX4; PITX2; POU3F1; RELA.
PTMS has its expression controlled by SP1; SPI1; SPZ1; STAT3; TCF3; TEAD1; VDR; ZEB1.